microRNA set: Cell Cycle
Species: Homo sapiens
Database: miEAA, miRPathDB WikiPathways mature

microRNAs (196):
hsa-miR-4464, hsa-miR-132-3p, hsa-miR-223-3p, hsa-miR-199a-5p, hsa-miR-18a-5p, hsa-miR-1185-2-3p, hsa-miR-8078, hsa-miR-423-5p, hsa-miR-615-3p, hsa-miR-4433b-3p, hsa-miR-6838-3p, hsa-miR-34c-5p, hsa-miR-371a-3p, hsa-miR-892b, hsa-miR-95-3p, hsa-miR-501-3p, hsa-miR-4680-3p, hsa-miR-34b-5p, hsa-miR-4711-3p, hsa-miR-646, hsa-miR-125a-5p, hsa-miR-15a-5p, hsa-miR-631, hsa-miR-106a-5p, hsa-miR-708-5p,
hsa-miR-491-3p, hsa-miR-16-1-3p, hsa-let-7f-2-3p, hsa-miR-29b-3p, hsa-miR-410-3p, hsa-let-7a-3p, hsa-miR-1911-5p, hsa-miR-215-5p, hsa-miR-422a, hsa-miR-92a-3p, hsa-miR-6882-5p, hsa-miR-144-5p, hsa-miR-141-3p, hsa-miR-4750-3p, hsa-miR-590-5p, hsa-miR-1266-3p, hsa-miR-4531, hsa-miR-1278, hsa-miR-185-5p, hsa-miR-512-5p, hsa-miR-663a, hsa-miR-34a-5p, hsa-miR-660-5p, hsa-miR-4649-5p, hsa-miR-1225-5p,
hsa-miR-125b-5p, hsa-miR-203a-5p, hsa-miR-300, hsa-miR-5588-5p, hsa-miR-4256, hsa-miR-24-3p, hsa-miR-3659, hsa-miR-450b-3p, hsa-miR-4999-5p, hsa-miR-4275, hsa-miR-4746-3p, hsa-miR-449a, hsa-miR-1322, hsa-miR-449b-5p, hsa-miR-145-3p, hsa-miR-429, hsa-miR-7157-5p, hsa-miR-193b-3p, hsa-miR-1297, hsa-miR-524-5p, hsa-miR-34a-3p, hsa-miR-4799-3p, hsa-miR-212-3p, hsa-miR-203a-3p, hsa-miR-193a-3p,
hsa-miR-200a-3p, hsa-miR-6802-5p, hsa-miR-451a, hsa-miR-4683, hsa-miR-155-5p, hsa-miR-548au-3p, hsa-let-7b-3p, hsa-miR-885-5p, hsa-miR-4310, hsa-miR-6800-5p, hsa-miR-22-3p, hsa-miR-149-5p, hsa-miR-744-5p, hsa-miR-29a-3p, hsa-miR-1909-5p, hsa-miR-27a-3p, hsa-miR-675-5p, hsa-miR-758-3p, hsa-let-7a-5p, hsa-miR-1-5p, hsa-miR-154-5p, hsa-miR-378a-3p, hsa-miR-3173-3p, hsa-let-7f-1-3p, hsa-miR-146a-5p,
hsa-miR-302a-5p, hsa-miR-503-3p, hsa-miR-5701, hsa-miR-4524a-5p, hsa-miR-103a-3p, hsa-miR-23b-3p, hsa-miR-3616-3p, hsa-miR-6798-5p, hsa-miR-641, hsa-miR-106b-5p, hsa-miR-6891-5p, hsa-miR-374c-3p, hsa-miR-1537-5p, hsa-miR-624-5p, hsa-miR-98-5p, hsa-miR-4720-5p, hsa-miR-222-3p, hsa-miR-6778-5p, hsa-miR-601, hsa-miR-4748, hsa-miR-409-5p, hsa-miR-619-3p, hsa-miR-323a-3p, hsa-miR-152-3p, hsa-miR-574-3p,
hsa-miR-542-3p, hsa-miR-515-3p, hsa-miR-16-5p, hsa-miR-196a-5p, hsa-miR-15b-5p, hsa-miR-6505-5p, hsa-miR-6729-5p, hsa-miR-92a-1-5p, hsa-miR-4524b-5p, hsa-miR-622, hsa-let-7g-5p, hsa-miR-221-3p, hsa-miR-6841-5p, hsa-miR-6074, hsa-miR-5197-5p, hsa-miR-206, hsa-miR-638, hsa-miR-30a-5p, hsa-miR-5703, hsa-miR-503-5p, hsa-miR-6878-5p, hsa-miR-4718, hsa-miR-1255a, hsa-miR-145-5p, hsa-miR-182-5p,
hsa-miR-651-3p, hsa-miR-3144-3p, hsa-miR-572, hsa-miR-100-5p, hsa-miR-376c-3p, hsa-miR-205-5p, hsa-miR-6744-5p, hsa-miR-6838-5p, hsa-miR-20a-5p, hsa-miR-3663-3p, hsa-miR-425-5p, hsa-miR-195-3p, hsa-miR-1255b-5p, hsa-miR-4540, hsa-miR-3661, hsa-miR-30a-3p, hsa-miR-452-5p, hsa-miR-497-5p, hsa-miR-330-3p, hsa-miR-34b-3p, hsa-miR-21-5p, hsa-miR-494-3p, hsa-miR-765, hsa-miR-17-5p, hsa-miR-513b-3p,
hsa-miR-4434, hsa-miR-944, hsa-miR-200c-3p, hsa-miR-519e-3p, hsa-miR-195-5p, hsa-miR-98-3p, hsa-miR-200c-5p, hsa-miR-424-5p, hsa-miR-1233-5p, hsa-miR-200b-3p, hsa-miR-148a-3p, hsa-miR-7849-3p, hsa-miR-1-3p, hsa-miR-605-5p, hsa-miR-26a-5p, hsa-miR-6728-5p, hsa-miR-1185-1-3p, hsa-let-7b-5p, hsa-miR-4465, hsa-miR-6868-5p, hsa-miR-3617-5p
